Organism: Homo sapiens
Source: GenCC gene-disease validity submissions

Genes (1):
- PIBF1 (progesterone immunomodulatory binding factor 1): strong (autosomal recessive, Labcorp Genetics (formerly Invitae)) PMID:222572 PMID:244206; definitive (autosomal recessive, G2P) PMID:26167768 PMID:29695797; strong (autosomal recessive, PanelApp Australia) PMID:26167768 PMID:29695797

Disease: Joubert syndrome 33
Identifier: MONDO:0033311
